Organism: Danio rerio
Source: FishEnrichr library GO Biological Process 2018
Set type: genes annotated to a Gene Ontology biological process

Genes (51):
- actn2b (actinin, alpha 2b)
- alpk3a (alpha kinase 3a)
- ambra1a (autophagy and beclin 1 regulator 1a)
- ambra1b (autophagy and beclin 1 regulator 1b)
- b4gat1 (beta-1,4-glucuronyltransferase 1)
- cavin4b (caveolae associated protein 4b)
- ccdc78 (coiled-coil domain containing 78)
- crppa (CDP-L-ribitol pyrophosphorylase A)
- dag1 (dystroglycan 1)
- dmd (dystrophin)
- dmrt2a (doublesex and mab-3 related transcription factor 2a)
- dmrt2b (doublesex and mab-3 related transcription factor 2b)
- dnm2b (dynamin 2b)
- dok7b (docking protein 7b)
- fkrp (fukutin related protein)
- fktn (fukutin)
- fxr1 (FMR1 autosomal homolog 1)
- gdf6a (growth differentiation factor 6a)
- gmppb (GDP-mannose pyrophosphorylase B)
- hmcn2 (hemicentin 2)
- klhl40a (kelch like family member 40a)
- klhl40b (kelch like family member 40b)
- klhl41a (kelch like family member 41a)
- klhl41b (kelch like family member 41b)
- mbnl2 (muscleblind-like splicing regulator 2)
- mybpc1 (myosin binding protein C1)
- mybpc3 (myosin binding protein C3)
- mybpha (myosin binding protein Ha)
- mybphb (myosin binding protein Hb)
- mylka (myosin, light chain kinase a)
- mylkb (myosin light chain kinase b)
- myom1a (myomesin 1a (skelemin))
- myom1b (myomesin 1b)
- myom2a (myomesin 2a)
- myom2b (myomesin 2b)
- myom3 (myomesin 3)
- neb (nebulin)
- nexn (nexilin (F actin binding protein))
- nfixa (nuclear factor I/Xa)
- nrap (nebulin-related anchoring protein)
- pomgnt2 (protein O-linked mannose N-acetylglucosaminyltransferase 2 (beta 1,4-))
- rbfox1l (RNA binding fox-1 homolog 1, like)
- rbfox2 (RNA binding fox-1 homolog 2)
- ripor2 (RHO family interacting cell polarization regulator 2)
- scube3 (signal peptide, CUB domain, EGF-like 3)
- selenon (selenoprotein N)
- shha (sonic hedgehog signaling molecule a)
- sil1 (SIL1 nucleotide exchange factor)
- tm4sf5 (transmembrane 4 L six family member 5)
- ttn.2 (titin, tandem duplicate 2)
- unc45b (unc-45 myosin chaperone B)

Set: muscle fiber development (GO:0048747)
